GO term: cellular response to potassium ion starvation
Species: Mus musculus
Database: Gene Ontology annotations
Description: Any process that results in a change in state or activity of a cell (in terms of movement, secretion, enzyme production, gene expression, etc.) as a result of deprivation of potassium ions.
Identifier: GO:0051365
Synonyms: cellular response to K+ ion deprivation; cellular response to K+ ion starvation; cellular response to potassium ion deprivation; cellular response to potassium starvation
Parent terms: is a cellular response to starvation
Aspect: biological process
Evidence codes: IDA direct assay; IEA electronic annotation; ISO sequence orthology

Genes annotated directly (4):
- Jun (Jun proto-oncogene, AP-1 transcription factor subunit): involved in, ISO; IEA
- Slc38a3 (solute carrier family 38, member 3): acts upstream of or within, IDA PMID:19458124
- Pck1 (phosphoenolpyruvate carboxykinase 1, cytosolic): acts upstream of or within, IDA PMID:19458124
- Hrk (harakiri, BCL2 interacting protein (contains only BH3 domain)): involved in, ISO; IEA
